# medulloblastoma SHH activated

Organism: Rattus norvegicus
Source: Rat Genome Database disease ontology annotations
Evidence codes: ISO sequence orthology

A medulloblastoma that is characterized as a molecular subtype by activation of the sonic hedgehog (SHH) pathway and TP53 mutations that may be present or absent.

Genes annotated directly (8):
- Arid2 (AT-rich interaction domain 2): ISO from ClinVar PMID:27993330
- Chd7 (chromodomain helicase DNA binding protein 7): ISO from ClinVar PMID:22722829
- Crebbp (CREB binding lysine acetyltransferase): ISO from ClinVar PMID:27993330
- Ddx3x (DEAD-box helicase 3, X-linked): ISO from ClinVar PMID:22722829
- Kdm5c (lysine demethylase 5C): ISO from ClinVar PMID:27993330
- Kmt2a (lysine methyltransferase 2A): ISO from ClinVar PMID:25998713
- Ptch1 (patched 1): ISO from ClinVar PMID:21163964
- Tert (telomerase reverse transcriptase): ISO from ClinVar PMID:23348503

Further genes annotated to more specific terms (6):
- Akt1 (AKT serine/threonine kinase 1)
- Brca2 (BRCA2, DNA repair associated)
- Ezh2 (enhancer of zeste 2 polycomb repressive complex 2 subunit)
- Gli2 (GLI family zinc finger 2)
- Smarca4 (SWI/SNF related BAF chromatin remodeling complex subunit ATPase 4)
- Tp53 (tumor protein p53)

Identifier: DOID:0080703
Parent terms: is a medulloblastoma
Child terms with annotated genes: medulloblastoma SHH activated and TP53 mutant (2); medulloblastoma SHH activated and TP53 wild-type (7)
